GOBP_NEGATIVE_REGULATION_OF_DNA_REPLICATION
Homo sapiens, MSigDB 2026.2.Hs, GO biological process

negative regulation of DNA replication

Exact source: GO:0008156

Members (26):
- RBX1 (ring-box 1)
- HCRT (hypocretin neuropeptide precursor)
- TSPYL2 (TSPY like 2)
- SLFN11 (schlafen family member 11)
- CUL2 (cullin 2)
- S100A11 (S100 calcium binding protein A11)
- LRR1 (leucine rich repeat protein 1)
- CDT1 (chromatin licensing and DNA replication factor 1)
- GMNN (geminin DNA replication inhibitor)
- ELOC (elongin C)
- ELOB (elongin B)
- WAPL (WAPL cohesin release factor)
- CDC6 (cell division cycle 6)
- LIG3 (DNA ligase 3)
- DYNLL1 (dynein light chain LC8-type 1)
- RAD17 (RAD17 checkpoint clamp loader component)
- ATR (ATR checkpoint kinase)
- TIPIN (TIMELESS interacting protein)
- PDS5A (PDS5 cohesin associated factor A)
- BCL6 (BCL6 transcription repressor)
- ENPP7 (ectonucleotide pyrophosphatase/phosphodiesterase 7)
- GDF2 (growth differentiation factor 2)
- TERF1 (telomeric repeat binding factor 1)
- GTPBP4 (GTP binding protein 4)
- FBXO5 (F-box protein 5)
- TIMELESS (timeless circadian regulator)
